Organism: Rattus norvegicus
Source: Rat Genome Database disease ontology annotations
Evidence codes: ISO sequence orthology

Genes annotated directly (1):
- Mbd4 (methyl-CpG binding domain 4 DNA glycosylase): ISO from ClinVar PMID:16199547 | susceptibility, ISO from OMIM

Disease: Tumor Predisposition Syndrome 2
An autosomal recessive cancer predisposition syndrome characterized by the onset of various types of tumors or malignancies in young adulthood. Caused by homozygous or compound heterozygous germline mutation in the MBD4 gene on chromosome 3q21.
Identifier: DOID:9000676
Synonyms: MANS; MBD4-ASSOCIATED NEOPLASIA SYNDROME; TPDS2
Parent terms: is a Tumor Predisposition Syndrome
